Organism: Drosophila melanogaster
Source: Gene Ontology annotations
Aspect: biological process
Evidence codes: IEA electronic annotation

Genes annotated directly: involved in, IEA (29):
acs, bdg, CG1265, CG13384, CG13743, CG13784, CG15279, CG1607, CG16700, CG1698, CG30394, CG32079, CG32081, CG43066, CG43693, CG4476, CG4991, CG7888, CG8785, CG8850, gb, JhI-21, kar, List, mnd,
NAAT1, path, polyph, sbm

Further genes annotated to more specific terms (18):
aralar1 CD98hc CG1628 CG4995 CG5535 CG5646 CG7255 Ctns dmGlut Eaat1 Eaat2 GC1 GC2 MFS9 slif tadr Ucp4A VGlut

GO term: L-alpha-amino acid transmembrane transport
The directed movement of L-alpha-amino acid across a membrane by means of some agent such as a transporter or a pore.
Identifier: GO:1902475
Parent terms: is a amino acid transmembrane transport; is a L-amino acid transport; is a carboxylic acid transmembrane transport
Child terms with annotated genes: L-glutamate transmembrane transport (7); L-aspartate transmembrane transport (6); L-histidine transmembrane transport (1); L-ornithine transmembrane transport (6); L-lysine transmembrane transport (5); L-leucine import across plasma membrane (1); L-arginine transmembrane transport (5); L-alanine transmembrane transport (1); L-cystine transmembrane transport from lysosomal lumen to cytosol (1)
